Disease: prune belly syndrome
Species: Homo sapiens
Database: Rat Genome Database disease ontology annotations
Description: A syndrome that is characterized by megacystis with disorganized detrusor muscle, cryptorchidism, and thin abdominal musculature with overlying lax skin and that has material basis in homozygous mutation in the CHRM3 gene on chromosome 1q43.
Identifier: DOID:0060889
Synonyms: abdominal muscle deficiency syndrome; absence of abdominal muscles with urinary tract abnormality and cryptorchidism; congenital absence of the abdominal muscles; Eagle-Barrett syndrome; EGBRS; Obrinsky syndrome
Parent terms: is a autosomal recessive disease; is a syndrome; is a Multiple Abnormalities
Evidence codes: EXP inferred from experiment; IAGP association of genotype and phenotype

Genes annotated directly (3):
- CHRM3 (cholinergic receptor muscarinic 3): EXP from CTD PMID:22077972; IAGP from ClinVar; IAGP from OMIM; 3 more
- FLNA (filamin A): IAGP from ClinVar
- TSC2 (TSC complex subunit 2): IAGP from ClinVar PMID:25741868
